primitive hemopoiesis (GO:0060215)
Mus musculus, miEAA, GO Annotations indirect mature

microRNAs (6):
mmu-miR-141-3p mmu-miR-15a-5p mmu-miR-1948-3p mmu-miR-297a-5p mmu-miR-34b-5p mmu-miR-590-3p
